Organism: Homo sapiens
Source: Harmonizome dataset Roadmap Epigenomics Histone Modification Site Profiles
Set type: histone modification site profile
Association: gene-histone modification site profile associations by modification of histone near gene in cell or tissue
Measurement: histone DNA-binding by ChIP-seq

Genes (728):
A1BG-AS1, A4GALT, ABCC4, ABO, ABTB3, ACADL, ACE, ACSS3, ACTC1, ADAMTS12, ADAMTS19, ADAMTS5, ADAMTS9, ADAMTSL3, ADCY9, ADGRB2, ADGRG6, ADORA2A, ADRA1A, AEBP1, AFF2, AJAP1, ANK3, ANO3, AOC3,
APOE, AQP4, AQP4-AS1, ARHGAP29, ARHGAP6, ARVCF, ASIC1, ASIC2, ATP1B2, ATP8A2, ATRNL1, B3GAT2, B4GALT6, BACE1, BAHCC1, BARX2, BATF, BATF3, BDKRB2, BEST2, BFSP2, BLMH, BLVRA, BMERB1, BMP8A,
BNIP3, BPIFC, BRINP3, BTF3P11, C12orf56, C1orf21, C1QL3, C2CD4A, C2CD4D, C4orf36, C6orf141, CA4, CACHD1, CACNA2D1, CACNB2, CACNB4, CALHM2, CAND2, CARD14, CASC15, CASKIN1, CASP14, CASZ1, CCDC102A, CCDC169,
CCDC169-SOHLH2, CCDC175, CCDC178, CCDC27, CCDC38, CCDC63, CCDC78, CCIN, CCK, CCKBR, CCL2, CCN1, CCN4, CCNA1, CCR4, CD177, CD3G, CDCA7, CDH11, CDH16, CDH18, CDH20, CDHR5, CDK5R1, CDK6,
CDS1, CEACAM8, CECR3, CERS3, CERS4, CFAP144, CFAP157, CHAD, CHMP4C, CHN1, CHN2, CHST11, CHST9, CIB4, CIMIP1, CIMIP2A, CLDN5, CLDN9, CLEC10A, CLIC3, CLSTN3, CNKSR2, CNNM2, CNTN1, CNTN4,
CNTNAP2, CNTNAP5, COL11A1, COL1A2, COL5A1, COLEC12, COMP, CORO2B, CPNE2, CPT1B, CPT1C, CRACDL, CREB3L1, CRIP3, CRYGA, CRYGD, CSPG4, CTHRC1, CTNND2, CTSL3P, CXADR, CXCL5, CXCR1, CYBRD1, CYFIP2,
CYP1A2, CYP1B1, CYP2F1, DAB2, DBH, DBX2, DEUP1, DGCR5, DKKL1, DLEC1, DLG5, DLL1, DNAH10, DNER, DOCK2, DOK6, DPP4, DPY19L2, DPY19L2P4, DPYSL3, DTNA, DTX3, DYRK4, DYSF, EBF4,
EFEMP1, EFNA1, EFNA3, EGFL7, EHD2, EMILIN3, EN2, ENPP1, EPB41L3, EPCAM, EPHA7, EPHB4, EPN3, EREG, ERICH3, ESRP1, ESX1, ETNK2, ETNPPL, ETV4, EVC2, F13A1, F2R, F2RL1, FAM162B,
FAM171B, FAM201A, FAM20C, FAM43A, FAM47E-STBD1, FAT1, FBLIM1, FBLN1, FBLN5, FBN3, FBXL16, FBXO17, FBXO27, FERMT2, FFAR2, FGD5, FGFR1, FGG, FHL1, FIGN, FLJ22184, FNBP1, FOSL1, FOXI2, FOXQ1,
FRAS1, FREM3, FRZB, FSD1, FUT9, FZD10, FZD3, GAB3, GABRA2, GABRG3, GABRQ, GALNT12, GALNT3, GALNT6, GALNT8, GAMT, GARIN1B, GAS7, GATA6, GCKR, GDF11, GFER, GFI1, GFPT2, GLRA1,
GLRB, GMNC, GNMT, GOLGA8A, GOLGA8B, GPC3, GPM6B, GPR161, GPR179, GPR62, GPX6, GRAMD2A, GRHL3, GRIK1, GRK3, GSC2, GUCY1B1, H2AC2P, H2AC7, H2BC7, H3C12, H3C4, H4C7, HAP1, HAPLN3,
HCAR1, HCG25, HECW2, HES4, HFM1, HID1, HK2, HLA-L, HOMER3, HR, HSD17B14, HTR1A, HTR1E, HTR2C, ICAM1, IFITM2, IGLL5, IHH, IL17RB, IL1RAPL2, IRX3, ISYNA1, ITGA1, ITM2A, JAKMIP2,
JAM2, KBTBD11, KCNA1, KCNA5, KCNC4, KCNG2, KCNIP4, KCNJ4, KCNJ8, KCNK9, KCNT2, KCTD1, KCTD8, KDR, KHDRBS2, KIAA1549, KIAA1614, KIF26A, KIF3C, KIFC3, KIRREL2, KISS1, KL, KLHL1, KLHL14,
KLHL33, KLK14, KLK7, KRABD3, KRT37, KRT5, KRT8, KRTAP10-1, KRTAP2-1, KRTAP3-2, KRTAP5-4, KRTAP9-3, KRTAP9-9, KY, LAD1, LAMA5, LAMB1, LCE5A, LCK, LCN15, LCN6, LECT2, LHCGR, LIMD2, LINC00304,
LINC00323, LINGO3, LMOD1, LOC100128531, LOC100133461, LOC100506085, LOC100506801, LOC153684, LOC200726, LOC284950, LOC389705, LOC392232, LOC400940, LOC407835, LOC440896, LOC643802, LOC644145, LOC653486, LOC653653, LOC653712, LOC728392, LOC731424, LONRF2, LOX, LOXHD1,
LRATD1, LRRC20, LRRC25, LRRC34, LRRC3C, LRRC55, LRRC75A, LRRIQ4, LRRK1, LYPD1, LYPD2, LYSMD2, MACROH2A2, MAGEL2, MAGI1, MAMLD1, MAP2, MAP3K9, MARCHF1, MARK2P9, MATK, MCAM, MCC, MCTP1, MEGF6,
MEOX2, MERTK, MFAP3L, MGA, MICU3, MIP, MIR1179, MIR124-3, MIR1257, MIR346, MIR3659, MIR4257, MIR4268, MIR4285, MIR4321, MIR4475, MIR4497, MIR596, MIR609, MIR618, MIR663A, MIR675, MIXL1, MKLN1, MLPH,
MME, MMP16, MMP20, MMP24, MPP3, MPZL2, MS4A7, MST1P2, MT1G, MTMR7, MTSS2, MUC12, MXRA5, MXRA8, MYCN, MYEF2, MYO10, MYO5A, MYO7A, NAALAD2, NACAD, NALCN, NBL1, NCALD, NCAM2,
NCAN, NCCRP1, NCKAP5, NECAB2, NETO2, NFAM1, NFIL3, NHSL2, NIM1K, NINJ2, NIPAL1, NKAIN3, NKX1-2, NKX2-3, NLGN2, NOS1AP, NOTCH1, NOTUM, NOVA1, NOVA2, NPB, NRARP, NRIP2, NSUN7, NT5M,
NTNG1, NUDT11, OCA2, OLIG3, OR52L1, ORAI2, OSBPL3, OSBPL6, OTULINL, OVCH2, OVOL2, OXR1, OXTR, P2RX6P, P3H4, PAK5, PATE1, PAWR, PCDHGA1, PCP4L1, PDLIM4, PDZD2, PDZRN3, PEPD, PGBD1,
PGCKA1, PIK3CD-AS1, PIWIL3, PKP2, PLA2G2D, PLCB1, PLCD1, PLCE1, PLD4, PLEK2, PLIN4, PLPPR4, PLXDC2, PODXL2, POMC, PON3, POPDC1, POPDC1-AS1, POU3F2, PPEF2, PPFIA2, PPP1R42, PRDM6, PRECSIT, PREX1,
PRKCB, PROM1, PRR35, PRR5, PRR9, PRSS22, PRSS33, PSTPIP2, PTCHD4, PTGDR2, PTGER1, PTGES, PTGS2, PTH1R, PTH2, PTPN14, PTPRE, PTPRG, PTPRT, PTPRU, PTX3, R3HDML, RAB11FIP3, RAB15, RAB33A,
RADIL, RAMP1, RASAL1, RASD1, RASL10B, RASSF8, RBP1, RCAN2, REEP2, REG3A, RELN, REM1, RET, RGS22, RGS7, RIMKLA, RIMS1, RNF126P1, RNF180, RNF223, RNF39, ROR1, RP1L1, RPRM, RRM2,
RSPH4A, RTKN, RTL4, RTL5, RTN2, S100A7, SAA4, SACK1B, SACS, SALL2, SAPCD2, SATB2, SBK3, SCGB1C1, SCIN, SCML4, SCRN1, SDK1, SEC14L4, SEC31B, SEMA6C, SEMA6D, SEPTIN9, SERP2, SERPINE2,
SERTAD4, SESN3, SEZ6L2, SFRP4, SFTPA2, SH2D4A, SHISA3, SHISAL2A, SHISAL2B, SIAH3, SIGIRR, SIGLEC12, SIGLEC7, SLAMF8, SLC12A8, SLC1A3, SLC22A24, SLC22A3, SLC24A2, SLC24A3, SLC25A21, SLC34A1, SLC35F4, SLC43A3, SLC46A1,
SLC46A3, SLC52A1, SLC5A9, SLC68A1, SLC6A3, SLC6A4, SLC6A6, SLC7A10, SLC7A14, SLC7A3, SLC9A2, SNAP25, SNCA, SNX22, SNX31, SOHLH1, SOX5, SP8, SPAG6, SPDEF, SPDYE4, SPECC1, SPHKAP, SPIB, SPINK2,
SPP1, SRD5A2, SRGAP3, SRRM4, ST18, ST6GAL1, ST6GALNAC3, ST6GALNAC5, STEAP4, STOX1, STX11, SV2A, SYDE1, SYNC, SYNE1, SYNJ2, SYNPO2, TAMALIN, TANC1, TAS2R40, TBX3, TCEAL5, TF, TFCP2L1, TFR2,
THEMIS2, TIMP3, TLR2, TM4SF19, TM4SF19-DYNLT2B, TMC6, TMEM229A, TMPRSS4, TOP1P2, TPBG, TPM3, TPTEP1, TRIM7, TRPA1, TRPS1, TRPV4, TSPAN2, TSPOAP1, TSPYL5, TTC28, TTC29, TUBA1A, TXNRD1, UBASH3B, UBE2Q2,
UCMA, UGT8, UHRF1, UMOD, UNC80, USP2, USP43, VGLL3, VPS37D, VSIG8, VTCN1, VTRNA2-1, WFIKKN2, WNK3, WNT10A, WTIP, ZBTB7C, ZC3H12D, ZCCHC18, ZDHHC2, ZMYND15, ZNF114, ZNF204P, ZNF365, ZNF503,
ZNF503-AS2, ZNF608, ZSWIM2

Gene set: H3K27me3_Stomach Mucosa
